Astragalus mongholicus: curated Gene Ontology annotations
Source: UniProt-GOA
Evidence codes: IDA direct assay

D-glucose binding (molecular function, GO:0005536)
- P85004 (Antifungal lectin AMML): enables, IDA PMID:16140255

D-mannose binding (molecular function, GO:0005537)
- P85004: NOT enables, IDA PMID:16140255

galactose binding (molecular function, GO:0005534)
- P85004: enables, IDA PMID:16140255

defense response to fungus (biological process, GO:0050832)
- P85004: involved in, IDA PMID:16140255
